Nup98-96 (Nucleoporin 98-96kD)
Drosophila melanogaster, ChIP-Atlas target genes

Method: ChIP-seq peaks within 1 kb of the transcription start site, averaged over public experiments; at most 1,000 genes are listed

Genes ranked by mean peak score (1000):
ORY, CG11629, tsh, alpha-Man-IIb, cindr, Galphai, RpS11, Tsp96F, SppL, CG12054, Tlk, Rala, RpS21, CG3104, Tpst, CG46311, inc, egl, CG13560, CG10602, Mpcp2, CG43246, T48, ro, PhKgamma,
beat-Ia, lace, bun, Snx27, cno, CG3548, ATPsynF, CG6073, RpL30, MCU, Atpalpha, mRpL13, tun, ATPsynC, Socs36E, CG17681, RpL23, CG13531, trx, CG14795, CG9171, SMC1, Hsp68, CG17544, mRpL11,
HtrA2, CG3358, Hacd2, CG42340, CG3918, UQCR-Q, CG32473, GstS1, Eaf, CG9175, cib, RpS10a, CG4293, Appl, Map205, arr, Lac, CG5214, CG17734, fl(2)d, CG13339, snRNP-U1-70K, CG43711, Abl, Tsp42Ee,
Tsp42Ed, Cpsf6, Klp98A, CG8249, NHP2, Dlg5, CG4970, RhoGEF3, Tpr2, CG6479, snRNP-U1-C, gukh, smg, CG5087, Sirup, CG7227, CG34130, Rtnl1, Vha55, Snx3, Abd-B, P5cr-2, S, l(3)80Fg, ast,
MED19, CG7430, Wee1, Sxl, Ipp, TER94, Nup44A, ASPP, ACC, Snp, Lnk, CG42788, Sox14, Eip63E, Pits, CG6023, CG5674, Men-b, CG6051, PDZ-GEF, Rubicon, N, polo, CG1142, CG5823,
CG1354, RhoGAP71E, RpL37-1, CG18011, Ziz, CG7655, alt, CG31798, yrt, pnut, Nup93-1, Fib, Clic, CG3085, dre4, CG2246, CG6621, CG31637, Sar1, Gyf, raskol, CG8173, SsRbeta, CG7879, CG7656,
Tmep, rgr, Lnpk, Atxn7, Ufd1, NaPi-III, gudu, CG5149, Pomp, Top2, CG10026, CG13501, nudC, CG9674, CG13306, bbc, CG2991, Atox1, CG9328, Hipk, Cypl, Ltn1, CG9300, sgg, jar,
Taf1, Mbs, Diap1, retm, frj, apt, Plp, CG2924, eIF4G2, CG33111, Parg, Mnt, Sap-r, Sema1b, HPS4, Rpn1, Obp28a, Myd88, prage, Adar, MFS10, CG32638, CG15717, CG8671, osp,
Diap2, bug, RpL3, CG6693, CG31021, eIF3d1, BTBD9, Atg8a, CG11030, QIL1, Mul1, CG42354, wdb, alph, dco, CG13430, BORCS7, pico, Nup205, vari, jumu, Boh2, tko, ec, CrebB,
mfrn, CG9902, nemy, CG6999, CCT2, VhaAC45, Gnptab, Rpt4, mldr, Dhx15, cos, ps, Drak, HIP, CG30184, cnc, RFeSP, Mfe2, Meltrin, jub, Unc-115a, Pino, CG12617, Remo, emc,
TfIIA-L, sgll, pll, CG2993, DPCoAC, CG5180, sty, nrv2, CG3626, Gnf1, Drat, Cyt-b5, Sec31, CG32409, shot, Rab2, Mob4, nsl1, c(3)G, Acyp2, Zip99C, woc, Naa40, Kul, CG34133,
CG18731, CG12128, pcs, Tfb5, MFS3, CG31917, RpS15, Pka-R2, Uba1, Acadvl, Ugt316A1, Sfxn2, Myo31DF, CG6094, Syx1A, PIG-Z, CG45069, CG3040, Pat1, CG7692, Crtc, CG6833, sktl, Sap130, RpS19a,
Atg1, Galphaq, CG45086, Pgm1, Past1, CG31041, Jupiter, CG14710, Khc-73, CG1172, sima, PolrMT, CG14339, alphaTub84B, ND-B17, Fkbp59, sax, Nop17l, Gp93, SerT, CG8026, CG45085, RpS17, MTF-1, rtv,
htk, Dlic, sl, CG31886, CG8927, RpL38, waw, Ets97D, CG42680, bbx, CG16964, Polr1H, Pyroxd1, CG10747, DCP2, dbo, rogdi, Mtpalpha, Rok, mod, krz, Bx, EDTP, CG5004, Mcr,
CG6966, Bsg, Sec22, CG13358, Vha14-1, CG30091, Pc, nod, CstF50, CG11563, ND-20, nej, Pldn, fdl, CG14135, Hcf, RhoU, Naxe, dod, c12.2, c12.1, CG8326, Septin4, CG5292, CG4678,
Tailor, frtz, twit, Not1, Nt5c, CG15279, pall, hoip, Dronc, CG6685, HBS1, CG13766, CG12025, Afg3l2, CG42446, CG17931, Rab26, HisRS, CG6470, CG4238, RpS15Aa, rdgBbeta, CG15747, mtSSB, CG13917,
klar, DUBAI, BORCS6, Tsp26A, CG18528, Set2, CG1998, ckn, aPKC, Orc5, Arpc1, mEFTs, Dhc36C, Rca1, Dis3, Rrp5, aop, CG8155, Arf6, tzn, CG3698, Secp43, Nop56, ND-B8, mats,
NUCB1, EMC10, promL, RpL15, sesB, Ant2, NKAIN, cpo, Oda, neur, hyx, Kdm5, Tpi, jagn, Oseg5, CG4927, Taldo, Lk6, CG3735, Sras, ScsbetaG, CG17746, CG5953, Pmi, Pih1D1,
PGRP-LD, Myt1, MRP, Reg-2, Sirt1, HP5, Evi5, DnaJ-H, Fer3, nolo, esc, GILT2, NAT1, Mapmodulin, milt, CG34355, FBXO11, CG6345, dpr18, CG12395, TBC1D5, Spt6, schlank, Eo, RtcB,
srp, LRR, Coq9, CG30496, Spp, nAChRbeta3, kkv, UbcE2H, Hr78, Paf-AHalpha, mRpS30, mle, CG31457, RpL8, mip120, Zdhhc8, MFS16, Dyb, CG4036, CG34203, BCL7-like, kek4, crim, Src42A, CG42324,
CG32267, p23, U2A, ReepA, Nup214, trbd, dmt, srl, l(2)05287, HIP-R, CG9801, CG9257, Nasp, cyc, yem, mTTF, Ctl2, pav, Nuf2, CG32814, CG3021, CG17698, CG11638, Vps26, SelT,
Pgam5, TM4SF, CtBP, CG8031, Uba5, RpL22, TRAM, mRpL34, Dg, fand, CG6191, CG45088, NTPase, lilli, chn, CG40228, CG3009, aqz, RpS30, Etf-QO, CG13096, CG7707, Rcd-1, e(y)3, CG11964,
Sce, RpS4, CG10466, CdGAPr, THADA, Hers, RNASEK, Set8, bcn92, stau, Spn55B, RpS28a, Mgat2, Axn, betaCOP, Trissin, obe, CG6282, CG5989, CG13893, Septin1, Fgop2, unc-5, spg, Apc,
CG14971, TTLL12, puml, Gem3, CG32061, Orc4, CG12849, sgl, msn, Gint3, Clamp, CG42306, timeout, Pka-C3, GXIVsPLA2, CG34308, CG2224, CDase, RpL17, Tm1, Rif1, DIP-iota, CG8839, CG34345, ana3,
Nct, LRP1, kay, EcR, CG5787, CG14757, chrb, CG31076, CG31075, Tmem18, mld, Swip-1, EMC5, RpL5, clu, CG8441, Sin3A, Hydr2, Amph, RpL37A, CG7006, Kcmf1, CG12075, CG2017, Gss2,
Gss1, Hydr1, CG18659, CG18508, Khc, CG33017, CG33096, CG33095, RpS14a, Dhdds, pelo, Bet5, CG4949, aus, JMJD7, CG7536, CG10738, Ada3, kug, CG11050, tub, GCS2alpha, Bre1, RpL23A, sp3,
CG7506, Rab23, plx, CG12991, Ankle2, csw, Svil, Prosbeta7, px, CG11362, Slh, oaf, mRpL1, CG9626, mmy, CLIP-190, CG1927, Ocrl, MED21, eIF2Bepsilon, CG2059, CG1677, Marf1, CG32486, PlexB,
Rtc1, CG32625, PyK, Polr3F, Tes, qkr54B, Eip75B, Pex3, CG32147, CG7156, 14-3-3epsilon, ush, RpLP2, CG1607, Fie, Mnn1, Pcl, Baldspot, Kank, AMPdeam, Poc1, CG7785, side-II, mRpS21, Droj2,
CG13896, Pect, CG2875, CG16972, AstA-R1, CG17721, Arfip, dikar, CG9380, drongo, CG33502, CG32857, CG32500, CCT5, CG4174, CG13380, Vav, rictor, CG33465, CG4882, Hmbs, CG2211, Taf12, Ho, goe,
Klp31E, CG5355, CG5273, ND-AGGG, Cp110, Targ2, Targ1, CG12576, CG10512, SNRPG, mthl1, gpp, Dmtn, l(2)05714, CG33771, CG33770, CG33769, CG14043, mys, fs(1)h, PAN3, l(2)k09913, SNF4Agamma, CG32812, Mical,
CG3909, LPCAT, CG17600, CG17598, CG31223, Adss, Sec71, Pi3K68D, RpL24-like, CG5276, HDAC1, mRpL15, CtIP, CG31344, Caf1-55, galectin, CG11815, Pop4, nmo, mnb, CG6788, robo1, Cdc42, DJ-1alpha, RpLP0,
CG7130, Trf4-1, CG12112, TTLL4A, CG5721, Ero1L, Mat1, Pex1, CheB93b, ctrip, CG11263, COX7AL2, Sf3b5, CG11986, CG10898, Teh1, Task6, siz, CG11788, CG10581, CG10444, mRpL52, CG12107, ZnT77C, ND-39,
CG10413, wcy, Sap30, CG9609, Chchd2, g, Ask1, Act42A, syd, Srp9, sr, Pkn, nuf, nan, wap, Usp2, Ccz1, spen, Sap47, Rgl, mib1, CG33635, CG3226, Cdc7, Unc-76,
RpS16, CG16903, agt, SmE, CG34132, hts, Cnx99A, CalpA, TfIIEalpha, ND-30, CG15812, Synd, Taf4, dind, CG7706, Larp4B, stx, ras, CG42268, CG17490, CG4496, Pis, ND-49, Hap40, stl,
CycB, CG31689, Art4, glec, Pde11, TfIIS, Prp31, Nup93-2, Msh6, CG3817, PIG-T, LeuRS-m, ey, Dhc64C, sigmar, l(2)dtl, CD98hc, Rack1, mts, Cka, Ubi-p63E, cic, Src64B, Itpr, Acsl,
TppII, ND-MWFE, Lrch, Hsf, PIG-L, mus301, Setx, mtTFB1, CG5877, CG11658, Ccdc56, CG10011, Bcat, Itgbn, CG42238, CG12581, Psi, Gga, eEF1beta, CG30122, Sema2a, fzr, Cpsf160, Asx, Yeti,
roq, isoQC, CG5969, CG32428, CG10600, su(Hw), Polr2I, CG31789, Spec2, RpL13A, InR, Dph4, Top1, CG11076, ATPsynbeta, CG8635, Tgi, por, CG6179, c11.1, mRpL55, CPT2, CG5290, cdi, ATPsynD,
RpS5a, psidin, pbl, dgt1, CG8281, CG31493, Cbl, LBR, Elp6, Dic1, scramb1, CG4294, Irk3, CG31816, Tim23, Cks30A, CG7611, Zn72D, Tsp86D, SelR, prel, CG13955, Su(fu), Pp1-Y1, CG8520,
CG31347, Arp1, l(3)80Fj, Frl, CG13484, mtgo, Fntb, eas, Tango11, fwd, Tep3, Tep2, mRpL40, CG12986, GPHR, CG42391, CG11807, Mob2, Grip84, car, CG32425, RIOK1, eEF1alpha1, CG7339, CG34376,
CG34288, RpL6, ptc, tau, Ste12DOR, rg, CG32767, CG15465, sun, mRpL47, Kdm3, CG8176, CG9988, CG31688, bdg, Tnks, RASSF8, p47, Abp1, CG42382, Lpt, l(2)09851, CG5339, Tasp1, CG8089
